Organism: Homo sapiens
Source: Harmonizome dataset DisGeNET Gene-Disease Associations
Set type: disease
Association: gene-disease associations curated from genetic association studies
Measurement: genetic association by data aggregation from genome-wide association and other genetic association studies

Genes (9):
TMEM106B PSEN1 TREM2 CHMP2B MAPT C9orf72 GRN DNAAF4 VCP

Set: Alexia
Link: https://www.disgenet.org/browser/0/1/0/C0002018
